microRNA set: negative regulation of interleukin-7 production (GO:0032716)
Species: Homo sapiens
Database: miEAA, GO Annotations mature

microRNAs (1):
hsa-miR-181c-5p
